multiple nuclei early emb WBPhenotype:0001143
Caenorhabditis elegans, WormEnrichr library Phenotypes WormBase 2018

Set type: genes associated with a phenotype

Genes (114):
- air-1 (Aurora kinase)
- air-2 (Aurora/IPL1-related protein kinase 2)
- aspm-1 (Calponin-homology (CH) domain-containing protein)
- atad-3 (ATPase family AAA domain-containing protein 3)
- bir-1 (Chromosomal passenger complex protein bir-1)
- bub-1 (Mitotic checkpoint serine/threonine-protein kinase bub-1)
- C17G10.13 (THAP-type domain-containing protein)
- cal-6 (pseudo)
- ccf-1 (CCR4-NOT transcription complex subunit 7)
- cdc-14 (Tyrosine-protein phosphatase cdc-14)
- cdc-48.1 (Transitional endoplasmic reticulum ATPase homolog 1)
- cdc-48.2 (Transitional endoplasmic reticulum ATPase homolog 2)
- cdc-5L (Cell division cycle 5-like protein)
- cin-4 (DNA topoisomerase-like protein cin-4)
- cnep-1 (CTD nuclear envelope phosphatase 1 homolog)
- cogc-6 (Conserved oligomeric Golgi complex subunit 6)
- cpg-1 (Chondroitin proteoglycan 1)
- cpg-2 (Chondroitin proteoglycan-2)
- cpsf-2 (putative cleavage and polyadenylation specificity factor subunit 2)
- cpsf-4 (Cleavage and polyadenylation specificity factor subunit 4)
- cyb-1 (G2/mitotic-specific cyclin-B1)
- cyb-2.1 (G2/mitotic-specific cyclin-B)
- cyb-2.2 (Cyclin N-terminal domain-containing protein)
- cyb-3 (G2/mitotic-specific cyclin-B3)
- cye-1 (G1/S-specific cyclin-E)
- cyk-1 (WAPL domain-containing protein)
- cyk-4 (Rac GTPase-activating protein 1)
- cyp-31A2 (CYtochrome P450 family)
- dao-5 (Nucleolar protein dao-5)
- dhc-1 (Dynein heavy chain, cytoplasmic)
- dli-1 (Dynein light intermediate chain)
- dut-1 (dUTP diphosphatase)
- eftu-2 (Tr-type G domain-containing protein)
- elk-2 (ELK transcription factor homolog)
- F33D11.10 (RNA helicase)
- F55A3.7 (pseudo)
- F56C11.5 (MARVEL domain-containing protein)
- fbxa-6 (F-box domain-containing protein)
- gfat-2 (glutamine--fructose-6-phosphate transaminase (isomerizing))
- gna-2 (glucosamine-phosphate N-acetyltransferase)
- gpr-1 (G-protein regulator 1)
- gpr-2 (G-protein regulator 2)
- hcp-4 (HoloCentric chromosome binding Protein)
- him-10 (Kinetochore protein Nuf2 homolog)
- hmg-3 (FACT complex subunit ssrp1-B)
- K08E5.4 (pseudo)
- klp-10 (pseudo)
- klp-16 (Kinesin motor domain-containing protein)
- klp-18 (Kinesin motor domain-containing protein)
- knl-2 (Kinetochore null protein 2)
- knl-3 (Kinetochore NuLl)
- lem-2 (LEM protein 2)
- lig-1 (DNA ligase 1)
- lin-5 (Spindle apparatus protein lin-5)
- lmn-1 (Lamin-1)
- lpin-1 (LNS2/PITP domain-containing protein)
- M03D4.4 (C2H2-type domain-containing protein)
- mbk-2 (Dual specificity tyrosine-phosphorylation-regulated kinase mbk-2)
- mcm-3 (DNA replication licensing factor MCM3)
- mcm-5 (DNA replication licensing factor mcm-5)
- mcm-6 (DNA replication licensing factor mcm-6)
- mcm-7 (DNA replication licensing factor MCM7)
- mei-1 (Meiotic spindle formation protein mei-1)
- mel-28 (Protein mel-28)
- mesp-1 (MEiotic SPindle)
- mig-22 (Chondroitin sulfate synthase mig-22)
- ndc-80 (Kinetochore protein ndc-80)
- nepr-1 (Nuclear envelope phosphatase-regulatory subunit 1 homolog;Transmembrane protein 188)
- npp-1 (Nucleoporin Nup54 alpha-helical domain-containing protein)
- npr-30 (G-protein coupled receptors family 1 profile domain-containing protein)
- nud-1 (Nuclear migration protein nudC)
- ostd-1 (Dolichyl-diphosphooligosaccharide--protein glycosyltransferase subunit 2)
- pcn-1 (Proliferating cell nuclear antigen)
- plk-1 (Serine/threonine-protein kinase plk-1)
- pold-1 (DNA polymerase delta catalytic subunit)
- pri-1 (DNA primase small subunit)
- pri-2 (DNA primase large subunit)
- ptr-2 (SSD domain-containing protein)
- puf-10 (pseudo)
- puf-3 (PUM-HD domain-containing protein)
- puf-5 (Pumilio domain-containing protein 5)
- puf-6 (Pumilio domain-containing protein 6)
- puf-7 (Pumilio domain-containing protein 7)
- pygl-1 (Alpha-1,4 glucan phosphorylase)
- rab-11.1 (Ras-related protein rab-11.1)
- rab-5 (small monomeric GTPase)
- ran-3 (Regulator of chromosome condensation)
- rfc-3 (Replication factor C subunit 3)
- rfc-4 (Replication factor C subunit 4)
- rga-3 (Rho-GAP domain-containing protein)
- ribo-1 (Dolichyl-diphosphooligosaccharide--protein glycosyltransferase subunit 1)
- rpl-19 (Large ribosomal subunit protein eL19)
- rps-7 (Small ribosomal subunit protein eS7)
- rsa-1 (Serine/threonine-protein phosphatase 2A regulatory subunit rsa-1)
- ruvb-2 (RuvB-like 2)
- sart-3 (Spliceosome associated factor 3, U4/U6 recycling protein)
- sas-5 (Spindle assembly abnormal protein 5)
- sep-1 (Separin homolog sep-1)
- smc-4 (Structural maintenance of chromosomes protein 4)
- spd-5 (Spindle-defective protein 5)
- spt-16 (FACT complex subunit spt-16)
- sqv-2 (Beta-1,3-galactosyltransferase sqv-2)
- sqv-5 (Chondroitin sulfate synthase sqv-5;Hexosyltransferase)
- sqv-6 (Xylosyltransferase sqv-6;protein xylosyltransferase)
- sur-6 (Serine/threonine-protein phosphatase 2A regulatory subunit sur-6)
- syf-1 (Pre-mRNA-splicing factor SYF1)
- syx-4 (Putative syntaxin-4)
- tac-1 (Transforming acid coiled-coil-containing protein 1)
- taf-5 (Transcription initiation factor TFIID subunit 5)
- tbg-1 (Tubulin gamma chain)
- top-2 (DNA topoisomerase 2 top-2)
- zen-4 (Kinesin-like protein)
- ZK1127.5 (putative RNA 3'-terminal phosphate cyclase-like protein)
- zyg-11 (Early embryogenesis protein zyg-11)
